# wavy tail

Organism: Mus musculus
Source: Mouse Genome Informatics, Mammalian Phenotype annotations of single-gene genotypes

undulations or a sinusoidal shape of the tail

Genes whose perturbation gives this phenotype (8):
- Clec16a (C-type lectin domain family 16, member A): Clec16a<curt>/Clec16a<curt>
- Fgfr3 (fibroblast growth factor receptor 3): Fgfr3<tm1Led>/Fgfr3<tm1Led> PMID:8601314
- Lamb1 (laminin B1): Lamb1<Lt>/Lamb1<+> PMID:26705335
- Mkx (mohawk homeobox): Mkx<tm1.2Jian>/Mkx<tm1.2Jian> PMID:20696843
- Pax1 (paired box 1): Pax1<Un-s>/Pax1<+>
- Prickle1 (prickle planar cell polarity protein 1): Prickle1<tm1.2Asw>/Prickle1<tm1.2Asw> PMID:25190059
- Skax12: Skax12/Skax12<+>
- tkb: tkb/tkb

Identifier: MP:0013179
Synonyms: s-shaped tail; undulated tail
Parent terms: is a abnormal tail morphology
